# T cell receptor signaling pathway

Organism: Bos taurus
Source: Gene Ontology annotations
Aspect: biological process
Evidence codes: IBA biological aspect of ancestor; IEA electronic annotation; ISS sequence or structural similarity

The series of molecular signals initiated by the cross-linking of an antigen receptor on a T cell.

Genes annotated directly (10):
- CD3E (CD3 epsilon subunit of T-cell receptor complex): involved in, IEA; ISS
- ZC3H12A (zinc finger CCCH-type containing 12A): involved in, ISS; IEA
- THEMIS (thymocyte selection associated): involved in, ISS; IBA
- NFKBIZ (NFKB inhibitor zeta): involved in, ISS; IEA
- EIF2B2 (eukaryotic translation initiation factor 2B subunit beta): involved in, ISS
- RIPK2 (receptor interacting serine/threonine kinase 2): involved in, ISS
- EIF2B3 (eukaryotic translation initiation factor 2B subunit gamma): involved in, IEA; ISS
- GATA3 (GATA binding protein 3): involved in, ISS
- STOML2 (stomatin like 2): acts upstream of or within, ISS
- EIF2B4 (eukaryotic translation initiation factor 2B subunit delta): involved in, IEA; ISS

Genes annotated directly: involved in, IEA (21):
CD247 CD3G CD4 E1BIH3 EIF2B1 EIF2B5 FCHO1 LCK LCP2 MALT1 PRKD2 PTPRC RBCK1 RC3H1 RC3H2 RNF31 SKAP1 TNFRSF21 TRAF6 WNK1 ZAP70

Genes annotated directly: involved in, IBA (11):
CD8A PRAM1 LOC504295 MOG PTPN22 LAT LOC617565 BTN1A1 CD276 A0A3Q1M4A5 CD28

Genes annotated directly: involved in, IBA; IEA (4):
DENND1B FYB2 FYN TXK

Identifier: GO:0050852
Synonyms: T lymphocyte receptor signaling pathway; T lymphocyte receptor signalling pathway; T-cell receptor signaling pathway; T-cell receptor signalling pathway; T-lymphocyte receptor signaling pathway; T-lymphocyte receptor signalling pathway
Parent terms: is a antigen receptor-mediated signaling pathway
